regulation of protein serine/threonine kinase activity (GO:0071900)
Caenorhabditis elegans, WormEnrichr library GO Biological Process GeneRIF Predicted zscore

Set type: genes predicted for the term from their co-expression with genes already linked to it

Genes (200):
ace-3, acy-1, aex-3, agr-1, ajm-1, alg-1, apa-2, apb-1, apd-3, apl-1, ark-1, asd-2, atgp-1, B0198.3, bam-2, bicd-1, bug-1, C02B10.3, C11E4.6, C13E3.1, C17H11.6, C29H12.6, C33D9.6, C34F6.9, C35E7.4,
cbp-1, ccb-1, cdgs-1, cdh-9, ceh-48, cfi-1, che-3, cla-1, clip-1, cmd-1, cpna-5, csnk-1, ctbp-1, daf-19, ddr-2, dep-1, dip-2, dmd-6, dsh-1, dyc-1, dys-1, eat-16, egl-19, egl-30, egl-8,
ephx-1, eva-1, exc-7, F07C6.4, F10G8.8, F11D5.1, F26F12.3, F28E10.1, F32B5.7, F33G12.6, F42C5.9, F43B10.1, F52G3.1, F53A10.2, F54E4.3, F57A8.1, feh-1, fln-2, fmi-1, fmil-1, frm-3, ftt-2, gar-3, gei-13, goa-1,
gpb-1, grdn-1, grk-1, H11E01.3, hda-4, hif-1, hlb-1, hlh-30, hmr-1, inx-1, jac-1, jip-1, jmjd-3.1, jph-1, K05F1.6, K09F5.6, kin-19, kin-20, kin-29, ldb-1, let-526, lin-59, lst-2, M02E1.1, madd-2,
magu-2, mapk-15, max-1, mig-10, mig-15, mig-39, mig-6, miz-1, mpz-1, mvk-1, nhr-1, nlf-1, nlr-1, nrx-1, obr-3, pac-1, pitp-1, pkc-1, plc-1, plx-2, pptr-1, pqn-18, pros-1, ptb-1, ptp-1,
ptp-3, ptr-5, R04E5.8, rei-2, rfip-1, rga-5, rgs-1, rgs-6, rhgf-1, rhgf-2, ric-3, rig-3, rpm-1, rrc-1, rsbp-1, sem-4, set-19, shn-1, slo-1, smp-1, snf-1, spc-1, spv-1, sup-37, syd-1,
syd-2, syg-2, T13H5.1, T14B1.1, T23F2.2, T28D6.4, tag-180, tag-278, tmc-2, tol-1, tsp-20, ttbk-7, uig-1, unc-1, unc-10, unc-103, unc-112, unc-13, unc-16, unc-2, unc-36, unc-41, unc-43, unc-44, unc-53,
unc-6, unc-68, unc-70, unc-73, unc-76, unc-79, unc-80, unc-83, vab-3, W03G11.4, W05F2.4, W06H8.6, wrk-1, Y54G2A.26, Y64G10A.7, Y67D8C.9, Y73F8A.5, Y97E10AR.1, Y97E10C.1, zag-1, ZC449.5, zfh-2, zfp-1, ZK287.1, zoo-1
